Organism: Homo sapiens
Source: DisGeNET, all sources
Class: Disease or Syndrome

Score 0.3 or more (3):
- SERPINC1 (serpin family C member 1)
- PLAT (plasminogen activator, tissue type)
- VWF (von Willebrand factor)

Score below 0.1, mostly text-mined (12):
- ANXA1 (annexin A1)
- APLP2 (amyloid beta precursor like protein 2)
- APOE (apolipoprotein E)
- CFB (complement factor B)
- F2 (coagulation factor II, thrombin)
- F5 (coagulation factor V)
- IL6 (interleukin 6)
- MTHFR (methylenetetrahydrofolate reductase)
- PAEP (progestagen associated endometrial protein)
- SERPINE1 (serpin family E member 1)
- PLIN1 (perilipin 1)
- PROS1 (protein S)

Disease: Cerebral Thrombosis
UMLS: C0079102
